Gene set: PMC8933915-12935 2022 2542 MOESM8 ESM.xlsx-unique Genes MCF7 MET Vs CTR-Unnamed 26 MET
Species: Homo sapiens
Database: Enrichr library Rummagene kinases
Study: PMC8933915
Set type: gene sets mined from supplementary tables of open-access papers
Resource: https://rummagene.com/

Genes (123):
AADAT, ARHGEF39, ATF5, BORCS7, BRCA1, BRI3BP, BUB1, C8orf44-SGK3, CBX5, CCL2, CCNA2, CCNE2, CCNF, CDC25A, CDC45, CDC6, CDCA3, CENPF, CENPI, CENPN, CHURC1-FNTB, CLSPN, CNIH2, COQ2, CRELD2,
DDIAS, DDX39A, DDX56, DEPDC1, DNAJA1, DSN1, E2F2, E2F7, E2F8, EFEMP1, ELOVL4, ESCO2, EXO1, FANCD2, FBXO5, FNTB, FTSJ1, GAL, GINS1, GINS2, GINS3, GNL2, GTSE1, GUCY1A2, HMBS,
HMGB3, HMMR, HSPH1, IL20, KIF20A, KIF22, KIF2C, KIF4A, KIF4B, KIFC1, LANCL2, LMNB1, LRR1, LRRN1, MAD2L1, MCM10, MKI67, MMP16, MPDU1, MRPL49, NCAPG, NCAPG2, NCAPH, NCOA5, NDC80,
NDUFA6, NOP16, NR5A2, NUBP1, NUDC, OLFM1, PADI2, PCDHGC3, PDCL3, PLK1, PMP22, POGLUT1, POGLUT2, POLE4, PRKAR1B, PSMC3IP, RBM14, RBM14-RBM4, REEP1, RNASEH2A, RPA2, RRM2, RTKN2, SFPQ, SFXN2,
SGK3, SHCBP1, SKP2, SNRNP25, SPC25, STC1, SUV39H1, TCF19, TEX30, TFF1, TFF3, TFIP11, TIMELESS, TIMM50, TOE1, TOMM40, TRAIP, UBE2S, UHRF1, USP11, USP5, WDR62, ZWINT
